# trophectodermal cell proliferation

Organism: Macaca mulatta
Source: Gene Ontology annotations
Aspect: biological process
Evidence codes: IEA electronic annotation

The proliferation of cells in the trophectoderm.

Genes annotated directly (1):
- ZPR1 (ZPR1 zinc finger): involved in, IEA

Identifier: GO:0001834
Synonyms: trophectoderm cell proliferation
Parent terms: is a cell population proliferation; part of blastocyst growth
